Organism: Schizosaccharomyces pombe
Source: Gene Ontology annotations
Aspect: cellular component
Evidence codes: IEA electronic annotation

Genes annotated directly: part of, IEA (4):
- atp9 (ATP synthase F0 subunit 9)
- vma11 (V-type ATPase V0 proteolipid subunit vma11)
- vma16 (V-type ATPase V0 subunit c'')
- vma3 (V-type ATPase V0 subunit c (proteolipid subunit))

Further genes annotated to more specific terms (4):
SPOM_SPAC2F3.18C vma6 vma9 vph1

GO term: proton-transporting two-sector ATPase complex, proton-transporting domain
A protein complex that forms part of a proton-transporting two-sector ATPase complex and carries out proton transport across a membrane. The proton-transporting domain (F0, V0, or A0) includes integral and peripheral membrane proteins.
Identifier: GO:0033177
Parent terms: is a membrane protein complex; part of proton-transporting two-sector ATPase complex
Child terms with annotated genes: proton-transporting V-type ATPase, V0 domain (7)
